familial isolated trichomegaly
Xenopus laevis, Alliance of Genome Resources disease annotations

An eyelid disease characterized by prolonged anagen phase of the eyelash hairs resulting in extremely long eyelashes that has material basis in homozygous or compound heterozygous mutation in the FGF5 gene on chromosome 4q21.21.

Identifier: DOID:0111566
Synonyms: FGF5-RELATED CONDITION; long eyelashes; TCMGLY; trichomegaly
Parent terms: is a autosomal recessive disease; is a hair disease; is a eyelid disease
Evidence codes: IEA electronic annotation

Associated genes (1):
- fgf5.S (fibroblast growth factor 5 S homeolog): implicated via orthology, IEA based on FGF5 (Hsa)
